# GO0006836 neurotransmitter transport

Organism: Rattus norvegicus
Source: miEAA, miRWalk GO mature

microRNAs (11):
rno-miR-24-3p, rno-miR-290, rno-miR-298-5p, rno-miR-29a-3p, rno-miR-29b-3p, rno-miR-29c-3p, rno-miR-30a-5p, rno-miR-327, rno-miR-485-5p, rno-miR-497-5p, rno-miR-7a-5p
